# dicarboxylic acid catabolic process

Organism: Macaca mulatta
Source: Gene Ontology annotations
Aspect: biological process
Evidence codes: IEA electronic annotation

The chemical reactions and pathways resulting in the breakdown of dicarboxylic acids, any organic acid containing two carboxyl (-COOH) groups.

Genes annotated directly (1):
- ACOT8 (acyl-CoA thioesterase 8): involved in, IEA

Further genes annotated to more specific terms (11):
ALDH18A1, MTHFS, GLUD1, GOT2, RIMKLA, ACSF3, ALDH1L1, GOT1, QPRT, PYCR1, ALDH1L2

Identifier: GO:0043649
Synonyms: dicarboxylate catabolic process; dicarboxylate catabolism; dicarboxylic acid breakdown; dicarboxylic acid catabolism; dicarboxylic acid degradation
Parent terms: is a dicarboxylic acid metabolic process; is a carboxylic acid catabolic process
Child terms with annotated genes: L-aspartate catabolic process (2); L-glutamate catabolic process (4); 10-formyltetrahydrofolate catabolic process (2); quinolinate catabolic process (1); folic acid catabolic process (1); malonate catabolic process (1)
